Progeroid features-hepatocellular carcinoma predisposition syndrome
Homo sapiens, Orphanet rare diseases and associated genes

A rare inherited cancer-predisposing syndrome characterized by early-onset hepatocellular carcinoma, genomic instability, and progeroid features, such as short stature, low body weight, muscular atrophy, lipodystrophy, bilateral cataracts, and premature hair graying. Dysmorphic craniofacial features include triangular face, small, deep-set eyes, and micrognathia. Kyphoscoliosis, sloping shoulders, mild pectus excavatum, bilateral contractures of the elbows and fingers, bilateral clinodactyly, and pes planus have also been reported.

Identifier: ORPHA:435953
Parent terms: is a Progeroid syndrome; is a Inherited cancer-predisposing syndrome; is a Genetic progeroid syndrome

Associated genes (1):
- SPRTN (SprT-like N-terminal domain): disease-causing germline mutation(s) (loss of function), PMID:25261934
